# CTCFL

Organism: Homo sapiens
Source: miEAA, miRTarBase mature

microRNAs (43):
- hsa-miR-6823-5p
- hsa-miR-548ap-5p
- hsa-miR-559
- hsa-miR-548c-5p
- hsa-miR-548j-5p
- hsa-miR-8054
- hsa-miR-4524b-3p
- hsa-miR-548ak
- hsa-miR-548w
- hsa-miR-548a-5p
- hsa-miR-4524a-3p
- hsa-miR-548b-5p
- hsa-miR-548o-5p
- hsa-miR-4772-3p
- hsa-miR-891a-3p
- hsa-miR-1976
- hsa-miR-548av-5p
- hsa-miR-548ar-5p
- hsa-miR-548k
- hsa-miR-548as-5p
- hsa-miR-548d-5p
- hsa-miR-3120-5p
- hsa-miR-548h-5p
- hsa-miR-548i
- hsa-miR-548ay-5p
- hsa-miR-548ae-5p
- hsa-miR-6736-3p
- hsa-miR-548l
- hsa-miR-6787-3p
- hsa-miR-6832-5p
- hsa-miR-548am-5p
- hsa-miR-4326
- hsa-miR-216a-5p
- hsa-miR-548aq-5p
- hsa-miR-197-3p
- hsa-miR-548bb-5p
- hsa-miR-548au-5p
- hsa-miR-6890-3p
- hsa-miR-548ad-5p
- hsa-miR-1304-3p
- hsa-miR-6888-3p
- hsa-miR-548y
- hsa-miR-548ab
